# STAT1 (signal transducer and activator of transcription 1)

Organism: Homo sapiens
Source: ChEA3 tissue library, adipose
Content: genes co-expressed with the factor in samples of this tissue

Co-expressed genes (300):
ISG15, IFIT3, SAMD9, IFNB1, IFI6, IFIT1, HERC6, PDCD1LG2, IFIT5, RXFP1, KRTAP1-5, LY6E, RIGI, AC008522.1, TGFBI, OAS2, STYK1, PSG5, RGMB, OAS3, HDGFP1, CTC-273B12.7, COX6A1P2, CA9, PARP9,
GAS6, SERPINE1, COL6A2, NEFM, PFKFB4, MRGPRX3, NT5E, ERO1A, PLOD2, LAYN, P4HA1, GBP3, EPSTI1, RANP1, RAI14, CMPK2, LMAN1, HIF1A, IFITM8P, CA12, MX1, LOX, DNAJB4, RPSAP52, FRMPD4,
DTX3L, PANX1, TAFA3, FIBCD1, APLN, COL6A1, PDIA3, DDAH1, KRTAP2-3, IFIT2, TMEM171, HK2P1, KCNK2, PLOD1, IL13RA2, LCE2A, P4HA2, IFIH1, DDX60, CH17-12M21.1, OASL, RAB3B, CDC50A, SRY, CCND1,
VDR, PDIA5, C12orf75, LRCH2, IKBIP, TMEM87B, FN1, WDFY1, AC234582.2, DEPDC7, RP4-781L3.1, ENO2, UBE2L6, GALNT6, SEC24A, SSTR1, ARSJ, FTH1P15, PPIAP9, PLEKHN1, CALU, SLC16A3, RP11-298A10.2, SLC1A1, EIF2AK2,
PRSS21, TENM2, PTGS1, TMEM132A, GAPDHP28, PDIA6, CCL7, CLDN12, LOXL2, CFAP96, TLCD3A, HNRNPA1P55, FOXD1, VEGFC, IL12A, FRMD6, DRAM1, PGK1, OR1J2, FKBP10, TWSG1, PF4V1, TRIM5, TRAM1, BASP1,
CLDN11, TPBG, KISS1R, FTH1P3, COPB2, PFKP, G3BP2, RPL36AP51, RP11-534L6.3, IFNL1, MX2, P4HA3, MME, YIPF5, CGREF1, GDNF, LDHA, KDELR3, NUDCD1, HELZ2, PIGK, QPCT, MSANTD3, POPDC3, RSAD2,
LDHAP4, TMEM123, CNTNAP1, EMILIN1, ADH4, APBA2, LAMC1, RP11-360D2.2, SLC2A1, GPR176, FGF7, ARMCX2, TMEM158, TRPC4, PLSCR1, HS3ST3A1, ITGA5, RP11-216N21.1, TMEM263, PPP4R4, C9orf50, HSPA13, YEATS2, NEK6, STK17A,
MMP2, GALNT5, NIBAN2, WNT16, HOXC8, PAPPA, UXS1, EVC, RPS20P24, SGTB, ASPHD1, RNASEH2CP1, MYO1B, HS3ST3B1, GNB4, TMED7, HSP90B1, FKBP11, TPM4, RRAS2, KIF3C, IGF2BP2, KDM5B, THBS1, OAS1,
CCIN, FTH1P12, SEC24D, SPATA20P1, AC004231.7, GPX8, IFITM1, CERCAM, HAS2, TWF1, TNC, NUCB2, FAM114A1, SPCS3, TUSC3, MNMIP1, GREM1, AKR1B1P7, CKAP4, MCFD2, ADAR, WNT5A, CKLF-CMTM1, ZNF146, ARF4,
PI4K2B, ERCC2, FAS, MAN2A1, CDK7, SAMD9L, REXO2, CCBE1, ARRDC4, PTX3, SCRN1, KDELR2, IFITM3, FAM20C, OSTC, FAM3C2P, EFL1, ALMS1P1, RP11-436H11.1, HHIPL1, MINPP1, PDGFRA, SMIM13, CDK14, EXT1,
QSOX1, CT62, PAM, ERLEC1, COL3A1, LRP12, MPZL1, TPM2, SOCS5, TPI1, OR1J4, NLRP10, TIMP1, MARCHF4, SSR3, TXNDC5, ARNT2, NNMT, NUDT11, RP11-761N21.2, CNP, ARFGAP3, SLC13A3, SPTY2D1, SEC61A1,
AFAP1, VGLL3, CLIC4, PPIAP15, CCNE1, WNT5B, EN1, FKBP14, RCN3, ST6GALNAC5, RP11-474G23.1, DEGS1, TXNDC15, NKRF, FOXL1, ELL2, P3H3, ZP4, SLC38A2, MYDGF, THSD4, MMP14, SPDL1, FLNC, APCDD1L
